Disease: X-linked deafness 7
Species: Rattus norvegicus
Database: Alliance of Genome Resources disease annotations
Description: An X-linked nonsyndromic deafness characterized by congenital, bilateral, mixed or conductive hearing loss and other ear anomalies that has material basis in homozygous or hemizygous mutation in the GPRASP2 gene on chromosome Xq22.1.
Identifier: DOID:0111738
Synonyms: DFNX7; GPRASP2-RELATED CONDITION; X-linked external auditory canal atresia-dilated internal auditory canal-facial dysmorphism syndrome
Parent terms: is a X-linked nonsyndromic deafness
Evidence codes: IEA electronic annotation

Associated genes (1):
- Gprasp2 (G protein-coupled receptor associated sorting protein 2): implicated via orthology, IEA based on GPRASP2 (Hsa)
